Organism: Homo sapiens
Source: Harmonizome dataset GO Biological Process Annotations
Set type: biological process
Association: gene-biological process associations from curated gene annotations
Measurement: association by literature curation

Genes (18):
SLC11A2, STEAP2, HFE, STEAP4, SLC9A1, CLN8, STEAP3, ATP1B1, STEAP1B, SLC7A2, KCNJ10, ATP1A1, FXYD2, STEAP1, SLC31A1, PICALM, SLC8A3, ATP2B4

Gene list: import into cell
The directed movement of some substance from outside of a cell into the cytoplasmic compartment. This may occur via transport across the plasma membrane or via endocytosis. (Gene Ontology, GO_0098657)
Link: http://amigo.geneontology.org/amigo/term/GO:0098657
